reduced long-term potentiation
Mus musculus, Mouse Genome Informatics, Mammalian Phenotype annotations of single-gene genotypes

less than the normal persistent robust synaptic response induced by synchronous stimulation of pre- and postsynaptic cells

Identifier: MP:0001473
Synonyms: deficient long term potentiation; deficient LTP; reduced long term potentiation
Parent terms: is a abnormal long-term potentiation

Genes whose perturbation gives this phenotype (142):
- Srcin1 (SRC kinase signaling inhibitor 1): Srcin1<tm1Fdc>/Srcin1<tm1Fdc> PMID:24453341
- Elfn1 (leucine rich repeat and fibronectin type III, extracellular 1): Elfn1<tm1.1Jaru>/Elfn1<tm1.1Jaru> PMID:25047565
- Gabbr1 (gamma-aminobutyric acid type B receptor subunit 1): Gabbr1<tm1Bet>/Gabbr1<tm1Bet> PMID:16701209; Gabbr1<tm3Bet>/Gabbr1<tm3Bet> PMID:16701209
- Usp14 (ubiquitin specific peptidase 14): Usp14<ax-J>/Usp14<ax-J> PMID:12368914
- Rps23rg1 (ribosomal protein S23, retrogene 1): Rps23rg1<em1Ywuz>/Rps23rg1<em1Ywuz> PMID:30292394
- Rims1 (regulating synaptic membrane exocytosis 1): Rims1<tm1Sud>/Rims1<tm1Sud> PMID:11797010
- Shisa7 (shisa family member 7): Shisa7<tm1.2Sasp>/Shisa7<tm1.2Sasp> PMID:29199957
- Tspan6 (tetraspanin 6): Tspan6<tm2Vlcg>/Tspan6<tm2Vlcg> PMID:28207852
- Serpine2 (serine (or cysteine) peptidase inhibitor, clade E, member 2): Serpine2<tm1Dmn>/Serpine2<tm1Dmn> PMID:9169529
- Shank3 (SH3 and multiple ankyrin repeat domains 3): Shank3<tm1Yhj>/Shank3<tm1Yhj> PMID:21558424; Shank3<tm1.1Pfw>/Shank3<+>; Shank3<tm1.2Bux>/Shank3<+> PMID:21167025; 4 more
- Camk2a (calcium/calmodulin-dependent protein kinase II alpha): Camk2a<tm2Sva>/Camk2a<tm2Sva> PMID:17660813; Camk2a<tm3Sva>/Camk2a<tm3Sva> PMID:17660813; Camk2a<tm5Sva>/Camk2a<tm5Sva> PMID:17660813; 6 more
- Dgke (diacylglycerol kinase, epsilon): Dgke<tm1Ngb>/Dgke<tm1Ngb> PMID:11287665
- Trpv1 (transient receptor potential cation channel, subfamily V, member 1): Trpv1<tm1Jul>/Trpv1<tm1Jul> PMID:17251423
- Synpo (synaptopodin): Synpo<tm1Mndl>/Synpo<tm1Mndl> PMID:12928494
- Pak3 (p21 (RAC1) activated kinase 3): Pak3<tm1Zpj>/Pak3<tm1Zpj> PMID:16014725
- Neto1 (neuropilin (NRP) and tolloid (TLL)-like 1): Neto1<tm1Mci>/Neto1<tm1Mci> PMID:19243221
- Tamalin (trafficking regulator and scaffold protein tamalin): Tamalin<tm1.1Tes>/Tamalin<tm1.1Tes> PMID:22396401
- Calb2 (calbindin 2): Calb2<tm2.1(cre/ERT2)Zjh>/Calb2<tm2.1(cre/ERT2)Zjh>
- Grn (granulin): Grn<tm1Blrl>/Grn<tm1Blrl> PMID:22062772
- Ccdc88a (coiled coil domain containing 88A): Ccdc88a<tm2.1Mat>/Ccdc88a<tm2.1Mat> PMID:25378165; Ccdc88a<tm1Mat>/Ccdc88a<+> PMID:25378165
- Bdnf (brain derived neurotrophic factor): Bdnf<tm1Tbn>/Bdnf<tm1Tbn> PMID:7568031; Bdnf<tm1Tbn>/Bdnf<+> PMID:7568031
- Nr2f1 (nuclear receptor subfamily 2, group F, member 1): Nr2f1<tm1Mjts>/Nr2f1<+> PMID:31600777
- Nrxn3 (neurexin III): Nrxn3<tm4.1Sud>/Nrxn3<tm4.1Sud> PMID:23827676
- Slc17a7 (solute carrier family 17 (sodium-dependent inorganic phosphate cotransporter), member 7): Slc17a7<tm1Lex>/Slc17a7<+> PMID:19574394
- Ctnnb1 (catenin beta 1): Ctnnb1<Bfc>/Ctnnb1<+> PMID:24614104
- Ptger2 (prostaglandin E receptor 2 (subtype EP2)): Ptger2<tm1Brey>/Ptger2<tm1Brey> PMID:19012750
- Zdhhc7 (zinc finger, DHHC domain containing 7): Zdhhc7<tm1.1Wqz>/Zdhhc7<tm1.1Wqz> PMID:31183559
- Ksr1 (kinase suppressor of ras 1): Ksr1<tm1Shaw>/Ksr1<tm1Shaw> PMID:16731514
- Grik3 (glutamate receptor, ionotropic, kainate 3): Grik3<tm1Cmul>/Grik3<tm1Cmul> PMID:17620617
- Mapt (microtubule-associated protein tau): Mapt<tm3(Hdac2)Jae>/Mapt<tm3(Hdac2)Jae> PMID:19424149; Mapt<tm1(Mecp2)Jae>/Mapt<tm1(Mecp2)Jae> PMID:22378884; Mapt<tm1(EGFP)Klt>/Mapt<tm1(EGFP)Klt> PMID:24913895
- Sctr (secretin receptor): Sctr<tm1Brd>/Sctr<tm1Brd> PMID:17008357
- Prkar1b (protein kinase, cAMP dependent regulatory, type I beta): Prkar1b<tm1Gsm>/Prkar1b<tm1Gsm> PMID:8548807
- Akap5 (A kinase anchor protein 5): Akap5<tm1Gsm>/Akap5<tm1Gsm> PMID:17972919
- Pink1 (PTEN induced putative kinase 1): Pink1<tm1Shn>/Pink1<tm1Shn> PMID:17563363
- Grin1 (glutamate receptor, ionotropic, NMDA1 (zeta 1)): Grin1<tm1Blt>/Grin1<tm1Blt> PMID:10818139; Grin1<tm1.1Ese>/Grin1<tm1.1Ese> PMID:19776282
- Slc24a2 (solute carrier family 24 (sodium/potassium/calcium exchanger), member 2): Slc24a2<tm1Jlyt>/Slc24a2<tm1Jlyt> PMID:16407245
- Fyn (Fyn proto-oncogene, Src family tyrosine kinase): Fyn<tm1Sor>/Fyn<tm1Sor> PMID:1361685; Fyn<tm1Sor>/Fyn<tm1Sor> PMID:9114065
- Epha4 (Eph receptor A4): Epha4<tm1Byd>/Epha4<tm1Byd> PMID:14699416
- Cnga2 (cyclic nucleotide gated channel alpha 2): Cnga2<tm1Gvr>/Cnga2<tm1Gvr> PMID:9636130; Cnga2<tm1Gvr>/Y PMID:9636130
- Cdk5r1 (cyclin dependent kinase 5, regulatory subunit 1): Cdk5r1<tm1Lht>/Cdk5r1<tm1Lht> PMID:23064382
- Crbn (cereblon): Crbn<tm1.2Jjh>/Crbn<tm1.2Jjh> PMID:29459374
- P2rx4 (purinergic receptor P2X, ligand-gated ion channel 4): P2rx4<tm1Rass>/P2rx4<tm1Rass> PMID:16943557
- Mecp2 (methyl CpG binding protein 2): Mecp2<tm2Bird>/Mecp2<+> PMID:17289941; Mecp2<tm1.1Irsf>/Y PMID:25634563
- Ftsj1 (FtsJ RNA 2'-O-methyltransferase 1): Ftsj1<tm1Tomik>/Y PMID:33771871
- Igsf11 (immunoglobulin superfamily, member 11): Igsf11<tm1d(KOMP)Wtsi>/Igsf11<tm1d(KOMP)Wtsi> PMID:26595655
- Lrp8 (low density lipoprotein receptor-related protein 8, apolipoprotein e receptor): Lrp8<tm3Her>/Lrp8<tm3Her> PMID:16102539
- Rock2 (Rho-associated coiled-coil containing protein kinase 2): Rock2<tm1Zpj>/Rock2<tm1Zpj> PMID:18718479
- Prnp (prion protein): Prnp<tm1Cwe>/Prnp<tm1Cwe> PMID:8035877
- Thrb (thyroid hormone receptor beta): Thrb<tm1Ehs>/Thrb<tm1Ehs> PMID:24932806
- App (amyloid beta precursor protein): App<tm1Cwe>/App<tm1Cwe> PMID:17634375
- Mbnl2 (muscleblind like splicing factor 2): Mbnl2<tm1.1Sws>/Mbnl2<tm1.1Sws> PMID:22884328
- Pak2 (p21 (RAC1) activated kinase 2): Pak2<Gt(OST104058)Lex>/Pak2<+> PMID:30134165
- Snca (synuclein, alpha): Snca<tm1Wtd>/Snca<tm1Wtd> PMID:15510220
- Stx1a (syntaxin 1A (brain)): Stx1a<tm1Tfuj>/Stx1a<tm1Tfuj> PMID:16723534
- Cybb (cytochrome b-245, beta polypeptide): Cybb<tm1Din>/Cybb<tm1Din> PMID:16847341
- Grin2b (glutamate receptor, ionotropic, NMDA2B (epsilon 2)): Grin2b<tm1.1Jwhe>/Grin2b<tm1.1Jwhe> PMID:22234183; Grin2b<tm1.1Nhk>/Grin2b<tm1.1Nhk> PMID:23201971; Grin2b<tm1Rsp>/Grin2b<+> PMID:23201971
- Ythdf1 (YTH N6-methyladenosine RNA binding protein 1): Ythdf1<em1Chhe>/Ythdf1<em1Chhe> PMID:30401835
- Vldlr (very low density lipoprotein receptor): Vldlr<tm1Her>/Vldlr<tm1Her> PMID:12167620
- Ppp1r9a (protein phosphatase 1, regulatory subunit 9A): Ppp1r9a<tm1Pggd>/Ppp1r9a<tm1Pggd> PMID:16600521
- Sp4 (trans-acting transcription factor 4): Sp4<tm3(Sp4)Krc>/Sp4<tm3(Sp4)Krc> PMID:20634195
- Nsmf (NMDA receptor synaptonuclear signaling and neuronal migration factor): Nsmf<tm1.2Mrkr>/Nsmf<tm1.2Mrkr> PMID:26977770
- Sipa1l2 (signal-induced proliferation-associated 1 like 2): Sipa1l2<tm1Mrkr>/Sipa1l2<tm1Mrkr> PMID:31784514
- Tmem35a (transmembrane protein 35A): Tmem35a<tm1.1(KOMP)Vlcg>/Y PMID:27170659
- Grin2a (glutamate receptor, ionotropic, NMDA2A (epsilon 1)): Grin2a<tm1Mim>/Grin2a<tm1Mim> PMID:7816096; Grin2a<tm1Rsp>/Grin2a<tm1Rsp> PMID:23201971
- Atrx (ATRX, chromatin remodeler): Atrx<tm1Enl>/Atrx<tm1Enl> PMID:20865721
- Kalrn (kalirin, RhoGEF kinase): Kalrn<tm1.1Npl>/Kalrn<tm1.1Npl> PMID:19020030
- Camk2b (calcium/calmodulin-dependent protein kinase II, beta): Camk2b<tm1Yelg>/Camk2b<tm1Yelg> PMID:21752990
- Disc1 (disrupted in schizophrenia 1): Disc1<tm1Kozo>/Disc1<tm1Kozo> PMID:21903668
- Lhx5as1 (LIM homeobox 5, antisense 1): Lhx5as1<em1Jzx>/Lhx5as1<em1Jzx> PMID:35196493
- Jade2 (jade family PHD finger 2): Jade2<em1Cya>/Jade2<em1Cya> PMID:36008159
- St8sia4 (ST8 alpha-N-acetyl-neuraminide alpha-2,8-sialyltransferase 4): St8sia4<tm1Crem>/St8sia4<tm1Crem> PMID:10884307
- Pak1 (p21 (RAC1) activated kinase 1): Pak1<tm1Zpj>/Pak1<tm1Zpj> PMID:18644395
- Adcyap1r1 (adenylate cyclase activating polypeptide 1 receptor 1): Adcyap1r1<tm1.1Gsc>/Adcyap1r1<tm1.1Gsc> PMID:11466423
- Ptma (prothymosin alpha): Ptma<tm1.1Got>/Ptma<+> PMID:28122138
- Prkacb (protein kinase, cAMP dependent, catalytic, beta): Prkacb<tm1Gsm>/Prkacb<tm1Gsm> PMID:8643673
- Fzr1 (fizzy and cell division cycle 20 related 1): Fzr1<Gt(RRJ067)Byg>/Fzr1<+> PMID:19160489
- Caln1 (calneuron 1): Caln1<em1Mrkr>/Caln1<em1Mrkr> PMID:37355986
- Tspan7 (tetraspanin 7): Tspan7<tm1Mpass>/Tspan7<tm1Mpass> PMID:28968657
- Srr (serine racemase): Srr<tm1.2Jtc>/Srr<tm1.2Jtc> PMID:19065142
- Prrt1 (proline-rich transmembrane protein 1): Prrt1<tm1(KOMP)Vlcg>/Prrt1<tm1(KOMP)Vlcg> PMID:29490264
- Adcy3 (adenylate cyclase 3): Adcy3<tm1Drs>/Adcy3<tm1Drs> PMID:26868444
- Ppp1r1a (protein phosphatase 1, regulatory inhibitor subunit 1A): Ppp1r1a<tm1Pba>/Ppp1r1a<tm1Pba> PMID:10804194
- Rarb (retinoic acid receptor, beta): Rarb<tm1Vgi>/Rarb<tm1Vgi> PMID:9883728
- Trpc5 (transient receptor potential cation channel, subfamily C, member 5): Trpc5<tm1.1Lbi>/Trpc5<tm1.1Lbi> PMID:23188715; Trpc5<tm1.1Lbi>/Y PMID:23188715
- Pdzd8 (PDZ domain containing 8): Pdzd8<tm1b(EUCOMM)Wtsi>/Pdzd8<tm1b(EUCOMM)Wtsi> PMID:35227461
- Esr2 (estrogen receptor 2 (beta)): Esr2<tm1Unc>/Esr2<tm1Unc> PMID:16054246
- Chst10 (carbohydrate sulfotransferase 10): Chst10<tm1Msch>/Chst10<tm1Msch> PMID:12213450
- Lepr (leptin receptor): Lepr<db>/Lepr<db> PMID:12150780
- B3gat1 (beta-1,3-glucuronyltransferase 1): B3gat1<tm1Tkaw>/B3gat1<tm1Tkaw> PMID:12032138
- Cacna1b (calcium channel, voltage-dependent, N type, alpha 1B subunit): Cacna1b<tm1Hssh>/Cacna1b<tm1Hssh> PMID:16939638
- Fgf14 (fibroblast growth factor 14): Fgf14<tm1Dor>/Fgf14<tm1Dor> PMID:17236779
- Mtnr1b (melatonin receptor 1B): Mtnr1b<tm1Drw>/Mtnr1b<tm1Drw> PMID:16203090
- Tnc (tenascin C): Tnc<tm1Msch>/Tnc<tm1Msch> PMID:12177213
- Mmp9 (matrix metallopeptidase 9): Mmp9<tm1Tvu>/Mmp9<tm1Tvu> PMID:16481424
- Htr2c (5-hydroxytryptamine (serotonin) receptor 2C): Htr2c<tm1Jul>/Y PMID:9844009
- Kcnn2 (potassium intermediate/small conductance calcium-activated channel, subfamily N, member 2): Kcnn2<tm2Jpad>/Kcnn2<+> PMID:16467533
- Arc (activity regulated cytoskeletal-associated protein): Arc<tm1.1Kuhl>/Arc<tm1.1Kuhl> PMID:17088210
- Trib2 (tribbles pseudokinase 2): Trib2<Tg(Thy1-Trh/APP*)2.1Ingm>/Trib2<Tg(Thy1-Trh/APP*)2.1Ingm> PMID:21900558
- Phf8 (PHD finger protein 8): Phf8<tm1.1Cdcn>/Y PMID:29317619
- Cm (coloboma deletion region): Cm/+ PMID:9132997
- Lrrc4b (leucine rich repeat containing 4B): Lrrc4b<tm1Lex>/Lrrc4b<tm1Lex> PMID:31166939
- Sct (secretin): Sct<tm1Inis>/Sct<tm1Inis> PMID:18534766
- Cplx2 (complexin 2): Cplx2<tm1Tyag>/Cplx2<tm1Tyag> PMID:10383625; Cplx2<tm1Tyag>/Cplx2<tm1Tyag> PMID:11128041
- Plat (plasminogen activator, tissue): Plat<tm1Mlg>/Plat<tm1Mlg> PMID:10762331
- Grm1 (glutamate receptor, metabotropic 1): Grm1<tm1Crpl>/Grm1<tm1Crpl> PMID:7969468; Grm1<tm1Stl>/Grm1<tm1Stl> PMID:7954802; Grm1<tm1Crpl>/Grm1<tm1Crpl> PMID:12559117
- Gripap1 (GRIP1 associated protein 1): Gripap1<tm1Rlh>/Gripap1<tm1Rlh> PMID:28285821
- Grik2 (glutamate receptor, ionotropic, kainate 2 (beta 2)): Grik2<tm1Sfh>/Grik2<tm1Sfh> PMID:15673679
- Phf21b (PHD finger protein 21B): Phf21b<em1Mlwg>/Phf21b<em1Mlwg> PMID:35866480
- Efnb3 (ephrin B3): Efnb3<tm1Nwg>/Efnb3<tm1Nwg> PMID:14699416
- Fmr1 (fragile X messenger ribonucleoprotein 1): Fmr1<tm1Cgr>/Y PMID:16093389; Fmr1<tm1.1Ics>/Fmr1<tm1.1Ics> PMID:33692361
- Nsun5 (NOL1/NOP2/Sun domain family, member 5): Nsun5<em1Lgch>/Nsun5<em1Lgch> PMID:30485550
- Kif17 (kinesin family member 17): Kif17<tm1Noh>/Kif17<tm1Noh> PMID:21521616
- Rasgrf1 (RAS protein-specific guanine nucleotide-releasing factor 1): Rasgrf1<tm1Kln>/Rasgrf1<tm1Kln> PMID:9384379
- Cpne6 (copine VI): Cpne6<tm1.1Rueg>/Cpne6<tm1.1Rueg> PMID:27194588
- Wwc1 (WW, C2 and coiled-coil domain containing 1): Wwc1<tm1.1Rlh>/Wwc1<tm1.1Rlh> PMID:21943600
- Dpysl4 (dihydropyrimidinase-like 4): Dpysl4<tm1Ttq>/Dpysl4<tm1Ttq> PMID:17785607
- Gria1 (glutamate receptor, ionotropic, AMPA1 (alpha 1)): Gria1<tm1Rlh>/Gria1<tm1Rlh> PMID:12628184; Gria1<tm1Rsp>/Gria1<tm1Rsp> PMID:10364547
- Efna3 (ephrin A3): Efna3<tm1.1Ebp>/Efna3<tm1.1Ebp> PMID:19734893
- Mapk3 (mitogen-activated protein kinase 3): Mapk3<tm1Gpg>/Mapk3<tm1Gpg> PMID:12062026
- Prkcg (protein kinase C, gamma): Prkcg<tm1Stl>/Prkcg<tm1Stl> PMID:8269509
- Shank2 (SH3 and multiple ankyrin repeat domains 2): Shank2<tm1Mgle>/Shank2<tm1Mgle> PMID:22699620
- Atxn1 (ataxin 1): Atxn1<tm1Hzo>/Atxn1<+> PMID:12086639
- Cacng8 (calcium channel, voltage-dependent, gamma subunit 8): Cacng8<tm1Ran>/Cacng8<tm1Ran> PMID:16222232
- Arhgef6 (Rac/Cdc42 guanine nucleotide exchange factor 6): Arhgef6<tm1Kkut>/Y PMID:21989057
- Pten (phosphatase and tensin homolog): Pten<tm1.1Yxy>/Pten<tm1.1Yxy> PMID:28636948
- Syngap1 (synaptic Ras GTPase activating protein 1 homolog (rat)): Syngap1<tm1Rlh>/Syngap1<+> PMID:12598599; Syngap1<tm1Grnt>/Syngap1<+> PMID:12427827
- Creb1 (cAMP responsive element binding protein 1): Creb1<tm1Gsc>/Creb1<tm1Gsc> PMID:7923378
- Oprm1 (opioid receptor, mu 1): Oprm1<tm1Loh>/Oprm1<tm1Loh> PMID:10727705
- Doc2a (double C2, alpha): Doc2a<tm1Ytk>/Doc2a<tm1Ytk> PMID:10594652
- Vdac1 (voltage-dependent anion channel 1): Vdac1<tm1Wjc>/Vdac1<tm1Wjc> PMID:11907043
- Psap (prosaposin): Psap<tm3.1Ggb>/Psap<tm3.1Ggb> PMID:20015957
- Ntrk2 (neurotrophic tyrosine kinase, receptor, type 2): Ntrk2<tm2.1Tes>/Ntrk2<tm2.1Tes> PMID:23064382
- Thy1 (thymus cell antigen 1, theta): Thy1<tm1Rjmo>/Thy1<tm1Rjmo> PMID:8587606
- Add2 (adducin 2): Add2<tm1Llp>/Add2<tm1Llp> PMID:15728854
- Spred1 (sprouty protein with EVH-1 domain 1, related sequence): Spred1<tm1Hiin>/Spred1<tm1Hiin> PMID:19118178
- Mapk9 (mitogen-activated protein kinase 9): Mapk9<tm1Mka>/Mapk9<tm1Mka> PMID:15816869
- Itm2b (integral membrane protein 2B): Itm2b<tm1.1Ldad>/Itm2b<+> PMID:21098268; Itm2b<tm2.1Ldad>/Itm2b<+> PMID:21098268
- Dgkb (diacylglycerol kinase, beta): Dgkb<Tn(sb-lacZ,GFP)IR3.PV122Jtak>/Dgkb<Tn(sb-lacZ,GFP)IR3.PV122Jtak> PMID:20657643
- Ube3a (ubiquitin protein ligase E3A): Ube3a<tm1Alb>/Ube3a<+> PMID:9808466
- Grm5 (glutamate receptor, metabotropic 5): Grm5<tm1Rod>/Grm5<tm1Rod> PMID:9185557; Grm5<tm1Fcq>/Grm5<tm1Fcq> PMID:12559117
- Raver1 (ribonucleoprotein, PTB-binding 1): Raver1<tm1Hha>/Raver1<tm1Hha> PMID:18061163
- Ncf1 (neutrophil cytosolic factor 1): Ncf1<tm1Shl>/Ncf1<tm1Shl> PMID:16847341
